Gene list: exocyst
Organism: Homo sapiens
Source: Harmonizome dataset COMPARTMENTS Text-mining Protein Localization Evidence Scores
Set type: cellular component
Association: protein-cellular component associations from automated text-mining of biomedical literature
Measurement: association by text-mining
A protein complex peripherally associated with the plasma membrane that determines where vesicles dock and fuse. At least eight complex components are conserved between yeast and mammals. (Gene Ontology, GO_0000145)

Genes (111):
- EXOC7 (exocyst complex component 7)
- EXOC2 (exocyst complex component 2)
- EXOC6 (exocyst complex component 6)
- RALA (RAS like proto-oncogene A)
- EXOC3 (exocyst complex component 3)
- EXOC5 (exocyst complex component 5)
- RALB (RAS like proto-oncogene B)
- EXOC6B (exocyst complex component 6B)
- EXOC4 (exocyst complex component 4)
- RHOQ (ras homolog family member Q)
- RALBP1 (ralA binding protein 1)
- EXOC8 (exocyst complex component 8)
- EXOC1 (exocyst complex component 1)
- VPS53 (VPS53 subunit of GARP complex)
- RAB8A (RAB8A, member RAS oncogene family)
- EXOC3L1 (exocyst complex component 3 like 1)
- CDC42 (cell division cycle 42)
- RALGAPA2 (Ral GTPase activating protein catalytic subunit alpha 2)
- EXOC3L2 (exocyst complex component 3 like 2)
- SERGEF (secretion regulating guanine nucleotide exchange factor)
- NSF (N-ethylmaleimide sensitive factor, vesicle fusing ATPase)
- COG4 (component of oligomeric golgi complex 4)
- CCP110 (centriolar coiled-coil protein 110)
- RALGDS (ral guanine nucleotide dissociation stimulator)
- CYP26B1 (cytochrome P450 family 26 subfamily B member 1)
- VPS52 (VPS52 subunit of GARP complex)
- UNC13B (unc-13 homolog B)
- TNNT1 (troponin T1, slow skeletal type)
- TRIP10 (thyroid hormone receptor interactor 10)
- RAB40AL (RAB40A like)
- ARHGAP4 (Rho GTPase activating protein 4)
- RAB11A (RAB11A, member RAS oncogene family)
- TIPE2 (TNF alpha induced protein 8 like 2)
- LRFN3 (leucine rich repeat and fibronectin type III domain containing 3)
- RAB10 (RAB10, member RAS oncogene family)
- MYO5A (myosin VA)
- CDH1 (cadherin 1)
- FMN1 (formin 1)
- SLC25A28 (solute carrier family 25 member 28)
- INS (insulin)
- PARD6A (par-6 family cell polarity regulator alpha)
- IQGAP1 (IQ motif containing GTPase activating protein 1)
- STXBP4 (syntaxin binding protein 4)
- RGL2 (ral guanine nucleotide dissociation stimulator like 2)
- GRIP2 (glutamate receptor interacting protein 2)
- ARF6 (ARF GTPase 6)
- EVC2 (EvC ciliary complex subunit 2)
- ESRP1 (epithelial splicing regulatory protein 1)
- STK38L (serine/threonine kinase 38 like)
- TNS3 (tensin 3)
- ARFGEF2 (ARF guanine nucleotide exchange factor 2)
- USP33 (ubiquitin specific peptidase 33)
- SEPTIN9 (septin 9)
- CEP131 (centrosomal protein 131)
- TNFAIP2 (TNF alpha induced protein 2)
- RHEB (Ras homolog, mTORC1 binding)
- TFRC (transferrin receptor)
- SEPTIN5 (septin 5)
- EVI5 (ecotropic viral integration site 5)
- UROS (uroporphyrinogen III synthase)
- MAP4K1 (mitogen-activated protein kinase kinase kinase kinase 1)
- WWC1 (WW and C2 domain containing 1)
- AMBRA1 (autophagy and beclin 1 regulator 1)
- RAB24 (RAB24, member RAS oncogene family)
- PI4K2A (phosphatidylinositol 4-kinase type 2 alpha)
- TF (transferrin)
- VPS8 (VPS8 subunit of CORVET complex)
- KIF13B (kinesin family member 13B)
- STX3 (syntaxin 3)
- VPS54 (VPS54 subunit of GARP complex)
- AKT1 (AKT serine/threonine kinase 1)
- RAC2 (Rac family small GTPase 2)
- RPL30 (ribosomal protein L30)
- PMM2 (phosphomannomutase 2)
- CPOX (coproporphyrinogen oxidase)
- MINK1 (misshapen like kinase 1)
- AP1M1 (adaptor related protein complex 1 subunit mu 1)
- SLC28A1 (solute carrier family 28 member 1)
- SEC24D (SEC24 homolog D, COPII component)
- MYOF (myoferlin)
- STXBP1 (syntaxin binding protein 1)
- MTMR2 (myotubularin related protein 2)
- SLC6A1 (solute carrier family 6 member 1)
- ULK1 (unc-51 like autophagy activating kinase 1)
- ODF2 (outer dense fiber of sperm tails 2)
- MYO9B (myosin IXB)
- IFT20 (intraflagellar transport 20)
- PKD2 (polycystin 2, transient receptor potential cation channel)
- LST1 (leukocyte specific transcript 1)
- PRKD1 (protein kinase D1)
- PIK3C3 (phosphatidylinositol 3-kinase catalytic subunit type 3)
- ARHGAP1 (Rho GTPase activating protein 1)
- ARHGDIA (Rho GDP dissociation inhibitor alpha)
- SEPTIN11 (septin 11)
- GGA2 (golgi associated, gamma adaptin ear containing, ARF binding protein 2)
- STX4 (syntaxin 4)
- NECTIN1 (nectin cell adhesion molecule 1)
- NGF (nerve growth factor)
- ARF4 (ARF GTPase 4)
- GDA (guanine deaminase)
- NRAS (NRAS proto-oncogene, GTPase)
- STX16 (syntaxin 16)
- RAB25 (RAB25, member RAS oncogene family)
- SEPTIN2 (septin 2)
- AP1M2 (adaptor related protein complex 1 subunit mu 2)
- SLC40A1 (solute carrier family 40 member 1)
- STX7 (syntaxin 7)
- STXBP3 (syntaxin binding protein 3)
- PLCD1 (phospholipase C delta 1)
- CNTN1 (contactin 1)
- CDC5L (cell division cycle 5 like)
